Organism: Drosophila melanogaster
Source: TFLink, small- and large-scale evidence (part 2 of 2)

Targets, continued:
drn, dro4-RA, dro6-RA, Dronc, drongo, drongo-RC, drongo-RE, Drp1, drpr, Drsl4, Drsl6, Dscam1, dsd, dsd-RA, Dsp1, dsx, Duba, DUBAI, dup, Dus1, dUTPase, dve, dx, Dyb, Dyb-RC,
Dyrk2, Dyrk3, Dys, E(bx), E(Pc), e(r), E(spl)mbeta-HLH, e(y)3, E23, E2f1, E3, E5, ea, Eaf, Eaf6, eag, eas, Eb1, Eb1-RA, Eb1-RF, ebi, ec, ecd, Echs1, EcR,
Edg84A, edl, EDTP, eEF1alpha1, eEF1gamma, eEF2, eEF5, Efa6, eff, Efr, Egfr, Egfrap, egg, egh, egl, Eglp1, Eglp4, Egm, egr, Eh, Ehbp1, eIF1, eIF2alpha, eIF2Bbeta, eIF2Bdelta,
eIF2beta, eIF2gamma, eIF3a, eIF3b, eIF3c, eIF3d1, eIF3f1, eIF3h, eIF3k, eIF3l, eIF4A, eIF4B, eIF4E1, eIF4E6, eIF4EHP, eIF4G1, eIF4G2, eIF4H1, eIF5, eIF5B, eIF5B-RB, eIF6, Eip63E, Eip74EF, Eip75B,
Eip78C, elav, elB, elm, EloB, EloC, Elp1, Elp2, Elp6, Elys, emb, emc, EMC1, EMC2A, EMC2B, EMC4, EMC5, EMC6, EMC7, emp, EMRE, ems, en, ena, EndoA,
ENGase, Eno, Eo, Eogt, Ephrin, Ercc1, eRF3, ergic53, erm, Ero1L, ERp44, ERR, Es2, esc, esn, Esyt2, Etf-QO, Etfb, Ets21C, Ets96B, Ets97D, Evi5, ewg, ex, exd,
Exn, Exo84, exo84-RA, ey, eyg, eyg-RA, Faf2, fal, Fam92, Fancd2, FANCI, Fancm, fand, fas, fas-RA, Fas1, Fas2, Fas3, FASN1, Fatp1, Fatp3, fax, Fbl6, fbp, FBXO11,
Fbxo42, Fcp1, Fdx2, FeCH, Fem-1, Fen1, feo, FER, Fer2LCH, Fer3, Fgop2, Fhos, Fib, Fibp, Fic, Fili, Fili-RC, Fis1, Fit1, Fitm, Fkbp12, Fkbp14, Fkbp39, Fkbp59, fl(2)d,
Flad1, FLASH, flfl, fliI, Flo2, flw, Fmo-2, Fmr1, fng, fog, foi, for, form3, form3-RA, FoxK, foxo, Fpgs1, fra, fra-RA, fray, frc, FRG1, frj, Frl, frtz,
fru, fs(1)h, fs(1)K10, fs(1)N, fs(1)Yb, fsd, Fsn, ftz-f1, fu, Fuca, FucT6, FucTB, Fur1, fuz, fwd, fz, fz2, fz3, fzr, fzy, g, G9a, GABPI, Gadd45, Gale,
galectin, galectin-RA, Galk, Galphai, Galphao, Galphaq, garz, Gasz, GatB, GatC, gb, Gbeta13F, Gbeta5, Gbeta76C, Gbs-70E, Gclc, Gclm, GCS1, GCS2alpha, Gdap2, Gdh, Gdi, gdl, gdl-ORF39, Ge-1,
Gef26-RC, GEFmeso, Gem2, Gem3, geminin, Gen, Gfat2, gft-RB, Gga, Ggamma1, Ggamma30A, gh06087, gig, GIIIspla2, GILT1, Gint3, Gip, Girdin, Git, Gk1, Gk2, gkt, GLaz, GLaz-RA, GlcAT-S,
GlcT, glec, Glg1, Gli, GlnRS, glo, Glo1, glob1, GLS, glu, GluProRS, Glut4EF, Glycogenin-RB, Glyctk, Glyp, Glys, GM130, Gmap, Gnf1, Gnpat, Gnptab, gny, goe, gol, Gorab,
Gos28, Got2, Got2-RA, Gp150, Gp150-RC, Gp93, Gpat4, Gpdh1, Gpo1, gpp, Gprk1, Gprk2, Gr63a, Graf, GramD1B, grh, Grip71, Grip75, Grip84, GrlHz, grn, grnd, gro, grp, Grp170,
grsm, Grx5, gs, Gs1, Gs2, GstD11, GstE12, GstE13, GstE14, GstE3, GstO1, GstS1, GstT3, Gtp-bp, Gtpx, gudu, Gug, gukh, gw, GXIVsPLA2, GYC, Gyc76C, Gycbeta100B, Gyg, gzl,
H, H15, Hacd2, Hacl, Hakai, ham, hang, Haspin, hay, hbs, hbs-RB, HBS1, Hcf, HDAC1, HDAC6, HDAC6-RB, heca, hdm, hebe, Hecw, Hel25E, Hel89B, HemK1, heph, her,
HERC2, Herc4, Hers, Hex-A, Hexim, Hexo2, hfp, HGTX, Hil, HINT1, HIP, HIP-R, Hipk, HIPP1, Hira, His2Av, His3, His3.3A, His3.3B, His4:CG31611, HisCl1, HisRS, HisT, hiw, HLH4C,
Hmbs, Hmgcr, Hmgs, HmgZ, Hml, Hmr, Hmt4-20, Hnf4, hng2, HnRNP-K, Ho, hob, hoip, hop, Hou, how, HP1D3csd, HP5, HP5-RB, Hph, hpo, hppy, Hr3, Hr38, Hr39,
Hr4, Hr96, Hrb87F, hrm, Hrs, Hs2st, Hs6st, Hsc70-3, Hsc70-4, Hsc70-5, Hsdl2, Hsp110, Hsp60A, Hsp67Bc, Hsp68, Hsp70Ba, Hsp83, HSPBAP1, HSPC300, hth, htk, HtrA2, hts, Hus1-like, hwt,
hyd, Hydr1, Hydr2, hyx, Ice1, Ice2, icln, ida, ida-RA, Ide, Idgf3, Idh, Idh-RC, Idh3a, Idh3b, Idi, if, ifc, Ifrd1, IFT43, IFT52, Ih, Ih-RF, Ih-RH, IKKepsilon,
IleRS-m, Ilk, Ilp5, IM18, imd, ImpL2, inaE, inc, Incenp, Indy, Ing3, Ino80, Inos, INPP5E, InR, insc, IntS1, IntS11, IntS14, IntS3, IntS6, inv, Invadolysin, Inx5, Ip259,
IP3K1, IP3K1-RA, IP3K2, IPIP, Ipk1, iPLA2-VIA, Ir60e, Irc, ire-1-RC, Ire1, Irk3, Iswi, ITP, itpl1, itpl2, Itpr, Iyd, jagn, janA, janB, jar, Jarid2, Jasper, jdp, Jhe2,
Jheh2, JhI-21, JhI-26, jigr1, jing, JMJD6, JMJD7, jog-RB, Jon65Ai, jp, Jra, jumu, Jupiter, jvl, Jwa, Kank, Karybeta3, Kat60, katanin-60-RA, kay, kcc, Kdm2, Kdm3, Kdm5, kdn,
Keap1, kek1, kek1-RA, kek4, kek5, kel, ken, kermit, Khc, Khc-73, kibra, Kif3C, kis, kis-RA, kis-RC, kkv, kkv-RC, klar, klg, Klp10A, Klp64D, Klp68D, Klp98A, klu, kmr,
kn, koi, koi-RA, koko, koko-RF, Kots, KP78a, KP78b, Kpc1, Kr, Kr-h1, kra, kraken, kri, krimp, Krn, KrT95D, krz, ksh, kst, kto, Ku80, kug, kuk, kuk-RB,
Kul, kuz, Kyat, kz, L, l(1)G0320, l(2)05714, l(2)05714-RB, l(2)10685, l(2)34Fd, l(2)dtl, l(2)gl, l(2)k01209, l(2)k09022, l(2)k10201, l(2)not2, l(2)SH0834, l(3)04053, l(3)05822, l(3)72Dn, l(3)73Ah, l(3)76BDm, l(3)80Fg, l(3)80Fj, l(3)82Fd-RB,
l(3)82Fd-RG, l(3)82Fd-RJ, l(3)82Fd-RM, l(3)82Fd-RN, l(3)82Fd-RQ, l(3)L1231, l(3)psg2, La, La2, lab, Lac, lace, Lam, lama, LanA, LanB1, LanB2, lap, Lap1, Lar, larp, Larp4B, Larp7, Lasp, lawc,
lbe, lbk, lbk-RA, Lcp9, lds, Leash, lectin-22C, lectin-24Db, lectin-28C, Lectin-galC1, LeuRS-m, levy, lig, Lim1, lin, Lint-1, Liprin-beta, Lis-1, Lk6, Lkb1, LKRSDH, lmgA, lmgB, Lmpt, lncRNA:CR32368,
Lnk, Lnpk, loco, lola, lolal, Lon, LPCAT, Lpin, LpR2, Lpt, lqf, Lrch, LRP1, Lrp4, Lrpprc2, LRR, Lrr47, Lsd-2, Lsm10, Lsm10-RA, Lsm12a, LSm3, lt, Ltn1, LTV1,
luna, lute, lva, LysB, LysRS, LysS, M6, M7BP, mab-21, Mad, mad2, maf-S, Maf1, MAGE, Magi, mago, magu, mahj, mam, MAN1, MAPk-Ak2, mask, Mat1, mats, Mau2,
mbc, mbc-RA, Mbs, Mbs-RA, mbt, Mccc1, Mcm2, Mcm5, Mcm6, Mcr, MCU, mdcds_23070, Mdh2, mdu, mdy, Med, MED10, MED15, MED16, MED17, MED19, MED21, MED25, MED26, MED27,
MED30, MED4, MED6, MED7, Mef2, mEFTs, Megf8, mei-38, mei-41, mei-P26, mei-S332, mei-W68, Meics, Meltrin, Men, Men-b, MEP-1, Mesh1, MESK2, MESR3, MESR4, MESR4-RB, Mettl2, Mettl3, mew,
mfas, mfas-RG, mfas-RJ, mfas-RK, mfas-RO, Mfe2, mfrn, MFS10, MFS14, MFS16, MFS3, Mgat1, Mgat2, Mgat4a, mge, mgl, Mgstl, Mgstl-RA, mh, mi, Mi-2, mia, mia-RA, mia-RB, mib1,
Mical, mid, mIF2, Miga, milt, mim, mino, Mio-RE, mip120, mip40, miple2, Miro, Mitofilin, Mkk4, MKP-4, Mkp3, Mks1, mld, mld-RA, mldr, mlt, Mmp1, Mmp1-RC, Mmp1-RD, Mms19,
mms4, mmy, mnb, mnd, mnd-RE, MnM, Mnn1, Mnr, Mnt, Mob2, Mob4, Moca-cyp, Mocs1, Mocs2A, Mocs2B, mod, mod(mdg4), modSP, Moe, mol, mon2, Mondo, mor, mora, Mov10,
Mp, MP1, Mpc1, Mpcp2, Mppe, MrgBP, Mrgn1, mrj, mRNA-cap, Mrp4, mRpL1, mRpL10, mRpL11, mRpL13, mRpL16, mRpL2, mRpL2-RA, mRpL21, mRpL22, mRpL23, mRpL3, mRpL30, mRpL32, mRpL33, mRpL34,
mRpL35, mRpL37, mRpL38, mRpL4, mRpL47, mRpL48, mRpL53, mRpS10, mRpS11, mRpS14, mRpS16, mRpS23, mRpS29, mRpS30, mRpS33, mRpS35, mRpS6, mRpS9, mRRF1, mrt, msb1l, MSBP, msd1, msd5, msi,
msi-RB, msk, msl-1, msl-2, msl-3, msn, Msp300, msps, Mst36Fa, Mst36Fa-RA, Mst85C, mt:CoII, Mtap, mtd, MTF-1, mtgo, mthl1, mthl10, mthl14, mthl2, mthl5, mthl9, Mtl, Mtmr6, MtnA,
Mgtor, Mtp, Mtpalpha, MTPAP, mts, mtsh, mtSSB, mTTF, mub, muc, mud, Mul1, Mur11Da, mura, mura-RC, mus101, mus101-RA, mus201, mus301, mus304, mus81, muskelin, Muted, Mvb12, Mvd,
Mvl, mxc, mxc-RA, Myb, Mybbp1A, Myc, Myd88, myo, Myo31DF, Myo61F, MYPT-75D, mys, Myt1, N, Naa15-16, Naa20A, Naa40, Naa80, Nab2, Nacalpha, nAChRbeta3, NaCP60E, nAcRbeta-21C-RB, Nadk1a, Nadk1b,
Nadk2, Nagk, Naglu, Nak, NANS, Nap1, NaPi-III, NAT1, Naus, Naxe, Ncc69, ncd, nclb, ncm, Ncoa6, ND-13B, ND-15, ND-19, ND-20, ND-24, ND-39, ND-49, ND-51, ND-75, ND-ACP,
ND-AGGG, ND-B14.5B, ND-B14.7, ND-B17, ND-B18, ND-B22, ND-B8, ND-PDSW, ND-SGDH, Ndae1, Ndc1, Ndc80, Ndf, Ndfip, NdufV3, neb, Neb-cGP, nebu, Nedd4, Nedd8, nej, Nelf-A, Nelf-E, Nemp, nemy,
Neos, Nep1, Nep7, Nepl8, nero, nesd, NetA, NetB, neur, Nf-YA, Nf-YB, Nf1, NFAT, Nhe3, NHP2, NijB, Nin, Nipped-A, NK7.1, nkd, NLaz, Nlp, Nmda1, nmo, Nmt,
Nnf1a, Nnk, noc, nocte, nod, noi, nolo, nom, Non1, nonA-l, nonC, nop5, Nop56, nopo, Nopp140, norpA, Nost, not, Not1, Not1-RE, Not11, Not3, Np, Npc2a, Npc2b,
Nph, Npl4, Nprl2, Nprl3, Nrg, nrm, Nrt, nrv1, nrv2, Nrx-IV, Ns1, Ns2, Ns3, NSD, Nse1, Nsf2, nsl1, nSMase, Nsun5, Nt5a, Nt5c, NT5E-2, Ntan1, Ntf-2, Ntf-2r,
Ntmt, NTPase, NtR, NtR-RA, Nuak, nub, Nubpl, NUCB1, nudC, nudE, nuf, nuf-RB, Nulp1, numb, Nup107, Nup153, Nup154, Nup160, Nup205, Nup214, Nup35, Nup37, Nup43, Nup44A, Nup50,
Nup54, Nup58, Nup62, Nup93-1, Nup93-2, Nup98-96, Nurf-38, Nxf3, nxf4, Oat, Oatp30B, Oatp30B-RC, Oatp58Dc, Oatp74D, obe, Obp47b, Obp93a, Obp99b, oc, ocm, Oda, Ogdh, ogre, olf413, Oli,
omd, ome, opa, Opbp, Optix, Or67b, Or88a, Orai, Orc1, Orc2, Orc3, Orc4, Orc5, Orct, ORF1, osa, Osbp, Oseg5, Osi2, OstDelta, osy, otk, otp, out, ox,
OXA1L, oys, p130CAS, p130CAS-RA, p190, p24-1, p38a, p38b, p47, p53, P58IPK, P5CDh1, P5cr-2, Pa1, pAbp, Paf-AHalpha, Paics, pain, Paip1, Paip2, Pal1, pan, PAN2, PAN3, Panx,
papi, PAPLA1, par-1, Parg, park, pasi1, pasi2, Pask, Past1, Past1-RB, Pat1, path, Patj, Patronin, Patsas, Pax, Pax-RF, pbl, Pc, PCB, Pcif1, PCNA2, pcs, PDCD-5, Pdcd4,
Pde11, Pde8, Pde9, pdgy, Pdhb, Pdi, Pdk, Pdk1, pdm3, Pdp, Pdp1, pds5, Pdss2, PDZ-GEF, Pep, pes, Pex1, Pex11, Pex13, Pex19, Pex2, Pex23, Pez, Pez-RA, Pfas,
Pfdn1, Pfdn6, Pfrx, Pfrx-RA, pgant10, Pgant4, Pgant6, Pgant9, PGAP5, Pgd, Pgi, Pgk, Pglym78, PGRP-LA, PGRP-LD, PGRP-LE, PGRP-LF, ph-p, PheRS-m, Phf7, PhKgamma, PhKgamma-RA, pho, Phs, phtf,
phu, PI31, Pi3K21B, Pi3K68D, Pi4KIIalpha, Pi4KIIalpha-RB, Pi4KIIIalpha, pic, PICK1, pico, Picot, pie, Piezo, Pif1, PIG-B, PIG-F, PIG-H, PIG-T, PIG-Wa, PIG-Wb, PIG-Z, pigs, Pino, PIP4K, pippin,
pira, Pisd, pit, Pits, Pitslre, pk, Pka-C1, Pka-C3, Pka-R1, pkaap, Pkc98E, Plc21C, Pld, Pldn, Plekhm1, PlexA, plexA-RB, PlexB, Pli, pll, Plod, Plp, plu, plum, plx,
PMCA, Pmi, Pms2, Pngl, PNKP, PNPase, pnr, pnt, Poc1, pod1, Pof, PolA1, DNApol-epsilon, DNApol-epsilon-RA, PolA2, POLDIP2, PolE1, PolE2, PolG2, PolH, PolI, polo, PolQ, Polr1B, Polr1D, Polr1E, Polr1F,
Polr1H, Polr2C, Polr2E, Polr2F, Polr2H, Polr2I, Polr2J, Polr2L, Polr2M, Polr3A, Polr3D, Polr3E, Polr3H, Polr3I, PolrMT, polybromo, polybromo-RA, PolZ2, Pomp, pon, Pop2, Pop4, porin, POSH, Poxm,
Pp1-87B, Pp1alpha-96A, Pp2A-29B, PP2A-B'-RC, PP2A-B'-RK, Pp2B-14D, Pp2C1, Ppa, ppan, Ppcdc, Ppcs, Pph13, ppk29, Ppox, PPP4R2r, Ppt2, PpV, PQBP-1-RA, PQBP1, pr, prage, PRAS40, prd1, pre-mod(mdg4)-AA, pre-mod(mdg4)-N,
pre-mod(mdg4)-O, prel, Prestin, Prestin-RA, Prim2, primo-1, Prip, PRL-1, prod, prominin-like, Prosalpha2, Prosalpha3, Prosalpha5, Prosalpha7, Prosap, Prosbeta1, Prosbeta2R2, Prosbeta5, Prosbeta7, Prp3, Prp5, Prp8, Prps, Prtl99C, Prx2,
Prx6005-RA, Prx6a, ps, ps-RK, Psa, Psa-RA, Psa-RC, Psf1, Psf3, psq, pst, pst-RE, ptc, pths, Ptip, PTP-ER, Ptp10D, Ptp52F, Ptpa, Ptpa-RA, Ptpmeg2, Ptth, Ptx1, puc, puf,
pum, puml, Pur-alpha, Pus1, Pus10, put, put-RA, Pvf1, Pvf2, Pvf3, Pvr, Pvr-RA, Pvr-RF, px, px-RC, pxb, Pxt, pyd, pyd-RJ, Pym, pyr, pzg, QIL1, qless, qm,
qtc, r, r-l, Rab1, Rab14, Rab18, Rab19, Rab2, Rab23, Rab26, Rab27, Rab32, Rab35, Rab39, Rab5, Rab8, Rab8-RA, Rabex-5, RabGGTa, RabGGTb, RabX1, Rac1, Rac2, Rack1, Rad1,
Rad23, rad50, Rae1, Raf, RAF2, RagA-B, RagC-D, Rala, Ran, Ranbp16, Ranbp21, RanBP3, RanGAP, Rap1, Rap2l, RapGAP1, raptor, raptor-RA, ras, Ras64B, Ras85D, RasGAP1, raskol, Rat1, rau,
raw, Rbf, Rbf2, Rbfox1, Rbm13, Rbp1, Rbp2-RB, Rbpn-5, Rbsn-5, Rca1, Rcc1, Rcd-1, Rcd2, Rchy1, rdgA, rdgB, rdgBbeta, rdx, Reck, RecQ4, RecQ4-RA, RecQ5, RecQ5-RB, red, ReepA,
REG, Reg-2, Reg-5, Regnase-1, regucalcin, regucalcin-RD, Rel, Remo, rempA, Reph, rept, REPTOR, retm, Rev1, Rexo5, RfC4, RFeSP, Rfx, Rfx-RA, Rgk1, Rgl, rgn, rgr, rgr-RA, Rh4,
Rh5, Rhau, rhea, rhea-RA, Rheb, rho, rho-4, rho-6, rho-6-RB, Rho1, RhoBTB, RhoGAP100F, RhoGAP15B, RhoGAP15B-RB, RhoGAP18B, RhoGAP18B-RD, RhoGAP19D, RhoGAP54D, RhoGAP68F, RhoGAP71E, RhoGAP93B, RhoGAPp190, RhoGDI, RhoGEF2, RhoGEF2-RD,
RhoGEF3, RhoGEF4, RhoL, RhoU, ric8a, Rif1, rig, Rilpl, Rim2, Rint1, RIOK1, RIOK2, Rip11, Ripalpha, rl, Rlb1, Rlip, Rm62, Rme-8, Rme-8-RA, RN-tre, RNASEK, Rnf11, Rnf146, rngo,
Rnp4F, RnpS1, ro, robo-RB, robo1, robo2, Roc2, Roe1, rogdi, roh, Rok, rols, Rop, roq, rost, row, RPA1, Rpi, rpk, rpk-RA, RpL11, RpL13A, RpL14, RpL15, RpL15-RB,
RpL17, RpL18, RpL18A, RpL21, RpL22, RpL23, RpL23A, RpL24, RpL26, RpL27A, RpL28, RpL29, RpL3, RpL30, RpL31, RpL32, RpL34a, RpL34b, RpL35, RpL35-RA, RpL35A, RpL36, RpL36A, RpL37-1, RpL38,
RpL39, RpL41, RpL5, RpL6, RpL7, RpL7-like, RpL7A, RpL8, RpL9, RpLP0, RpLP0-like, RpLP2, Rpn1, Rpn10, Rpn11, Rpn2, Rpn6, Rpn9, Rpp20, Rpp21, Rpp25, RpS10a, RpS10b, RpS11, RpS12,
RpS14a, RpS14b, RpS15, RpS15Aa, RpS15Ab, RpS16, RpS17, RpS18, RpS19a, RpS20, RpS21, RpS23, RpS24, RpS25, RpS27, RpS27A, RpS28a, RpS28b, RpS29, RpS30, RpS3A, RpS4, RpS5a, RpS6, RpS7,
RpS8, Rpt1, Rpt2, Rpt4, Rpt4-RA, Rpt5, Rpt6, Rrp40, Rrp42, Rrp47, Rrp5, Rs1, Rsbp15, RtcB, rtet, Rtf1, RtGEF, Rtnl1, Rtnl1-RD, Rtnl2, rtv, Rubicon, rumi, rump, rut,
RYBP, S, S6k, S6KL, Sac1, SAK, salm, salr, sals, Sam-S, SamDC, Samuel, Sans, Sap-r, Sap130, Sap47, Sar1, Sarm, sba, sbb, Sbds, Sbf, Sc2, Sc2-RA, SC35,
SC35-RB, SCaMC, Scamp, SCAP, scat, SCCRO3, SCCRO4, sced, scf, Scgalpha, Scgbeta, Scm, scny, ScpX, Scr, scra, scramb1, scrib, Scsalpha1, Scsalpha2, ScsbetaA, ScsbetaG, scyl, sd, Sdb,
Sdhaf3, sdk, sdt, sdt-RB, sea, Sec10, Sec15, Sec3, Sec31, Sec61alpha, Sec61beta, Sec61gamma, Sec63, Sec8, Secp43, SecS, sei, sel, SelG, SelR, SelT, Sema1a, Sema1b, Sema2a, Sema5c,
senju, Sep4-RG, Septin1, Septin4, SERCA, Serinc, SerRS-m, SerT, sesB, Sesn, Set, Set1, Set2, Setx, Sf3a1, Sf3b6, Sfmbt, Sfp24F, Sfp26Ad, Sfxn1-3, Sfxn2, Sgf29, sgg, sgll, Sgs3,
Sgt, Sgt1, SH3PX1, Shc, shep, shg, shi, Shmt, shn, shn-RC, shop, shot, shps, Shrm, shtd, shu, sicily, sick, side-II, side-V, Sik3, Sil1, sima, simj, Sin-RC,
Sin1, Sin3A, sina, sip1, Sirt2, Sirt4, Sirup, siz, SK, skd, SKIP, Skp2, SkpA, SkpB, skpB-RA, sktl, sky, sl, slam, Slbp, Slc25A46a, Slc45-1, SLC5A11, sle, slgA,
sli, slim, Slip1, SLIRP1, SLIRP2, Slmap, slmb, slmo, slo, slp1, slpr, Slu7, slv, SMC1, SMC2, SmD3, SmE, SmF, smg, Smg6, smid, smo, Smox, smp-30, Sms,
SMSr, Smyd4-4, SmydA-8, sn, Snap24, SNF4Agamma, sni, sno, Snoo, Snoo-RD, Snp, snRNP-U1-70K, snRNP-U1-C, SNRPG, Snx16, Snx27, Snx3, Snx6, so, Sobp, Socs16D, Socs16D-RA, Socs36E, sofe, sog,
solo, sordd1, sordd2, Sos, sowah, Sox102F, Sox14, Sox21b, SoxN, SP1173, sp3, spag, SPARC, spas, Spase12, Spase22-23, Spc105R, Spc105R-RA, Spc25, spdi, SpdS, Spec2, spen, Spf30, Spf45,
spg, spi, spict, spin, spir, spirit, Spn, spn-B, spn-D, spn-F, Spn-RA, Spn27A, Spn28Db, Spn42Db, Spn42Dc, Spn43Aa, Spn55B, Spn77Bb, Spn88Eb, SPoCk, SPoCk-RC, spoon, Spp, SppL, Spps,
spri, Sps1, Spt, Spt-I, Spt20, Spt7, spz, Sqor, squ, sr, sra, Sras, Src64B, SREBP, Srg3, srp, Srp14, Srp14-RB, Srp19, Srp54k, SRPK, SRPK-RA, SRPK-RB, SRPK-RC, SrpRbeta,
Srrm1, Srrm234, Sry-alpha, Sry-beta, Sry-delta, ss, Ssadh, Ssb-c31a, Ssdp, Ssdp-RB, Sse, Ssl1, ssp2, ssp3, SsRbeta, Ssrp, Ssu72, sta, stai, stai-RB, Stat92E, stau, stc, stck, step,
stg, sti, stil, Stim, Sting, Stip1, stl, Stlk, stmA, strat, Strip, Strump, Stt3B, STUB1, stwl, stx, sty, Su(dx), Su(H), Su(Tpl), Su(var)2-10, Su(var)2-10-RG, Su(var)2-10-RI, Su(var)2-HP2, Su(var)205,
Su(var)3-3, Su(var)3-9, su(w[a]), Su(z)12, Su(z)2, sub, subdued, Sucb-RA, sug, Sulf1, Sumo, superdeath, Sur-8, Surf4, sut1, Svil, svr, sw, Swip-1, Sws1, Sxl, Syn2, Syn2-RE, syndapin, Syngr,
Synj, Syt14, Syx13, Syx16, Syx17, Syx18, Syx1A, Syx7, T48, Tab2, tacc, tacc-RA, tacc-RE, Taf1, Taf12, Taf13, TAF1B, TAF1C-like, Taf4, Taf6, Taf7, Taf8, Taf9, tai, tai-RA,
Tailor, Tak1, tamo, Tango10, Tango5, Tango6, Tango9, tank, tant, Tapdelta, tara, Targ3, Task6, Tasp1, tau, tay, Tb, Tbc1d15-17, Tbc1d22, TBC1D5, Tbc1d8-9, Tbca, Tbcc, Tbce, Tbp,
TBPH, Tdg, Tdrd3, tea, tef, tefu, Teh1, tei, tej, Ten-a, Ten-m, Tep2, Tep3, TER94, Tet, tex, tey, TFAM, Tfb1, Tfb5, TfIIA-L, TfIIA-S, TfIIEalpha, TfIIS, Tgi,
tgo, TH1, THADA, Thd1-RA, tHMG1, thoc6, Thor, thr, ThrRS, Tig, Tim10, Tim17b1, Tim22, Tim23, Tim8, timeout, tin, Tina-1, tinc, Tis11, tko, tkv, tkv-RA, tkv-RC, Tl,
Tlk, tlk-RC, Tm1, TM9SF3, Tmem214, Tmep, Tmhs, tmod, tmod-RA, tmod-RC, TMS1-RA, Tmtc3, Tmx3, tna, tna-RB, Tnpo, toc, toc-RF, tok, Toll-7, Tollo, Tom40, Tom7, Top1, Top2,
Top3alpha, Top3beta, mTor, tos, tou, tow, TP53INP, Tpi, Tpr2, Tpst, tra, Traf4, Traf6, tral, TRAM, trbd, trbl, trc, Trc8, Treh, Tret1-1, Trf2, Trf4-1, trh, trio,
trio-RA, trio-RE, Trissin, Trl, Trmt61, Trpgamma, Trpm, trr, trx, Trxr1, TrxT, Try29F, Ts, Tsc1, Tsen15, Tsen34, Tsen54, Tsf2, TSG101, Tsp26A, Tsp39D, Tsp42Ed, Tsp42Ee, Tsp42Ef, Tsp42El,
Tsp47F, Tsp86D, Tsp96F, Tsp97E, tsr, Tsr1, Ttc19, Ttc7, Ttd14, Tti1, ttk, TTLL12, TTLL15, TTLL4A, TTLL5, tty, tud, tun, Tusp, Tusp-RC, tw, twit, twr, tws, twz,
tx, Txl, tzn, U2A, U2af38, U3-55K, U4-U6-60K, Uba1, Uba2, Uba5, Ubc10, Ubc2, Ubc4, Ubc6, UbcE2H, UbcE2M, Ube4B, Ubi-p63E, ubl, Ubqn, Ubr1, Ubr3, Uch-L5, Uck, udd,
Ufc1, Ufd1, Ufl1, Ufsp1, Ugalt, Ugt302C1, Ugt316A1, Ugt35A1, Ugt36A1, Ugt37D1, Ugt49B1, Ugt50B3, UK114, Ulp1, unc, Unc-115a, unc-119, unc-13, unc-13-RB, unc-13-RC, unc-4, unc-5, Unc-76, uncNacbeta, unk,
Unr, Upf1, upSET, UQCR-11, UQCR-14, UQCR-C1, UQCR-C2, UQCR-Q, ush, usp, Usp1, Usp10, Usp12-46, Usp15-31, Usp16-45, Usp2, Usp30, Usp32, Usp39, Usp47, Usp7, Utx, uzip, ValRS-m, Vamp7,
Vang, vap, vari, vari-RB, vas, veil, velo, Veneno, vers, vg, Vha100-2, Vha13, Vha16-1, Vha26, Vha36-1, Vha44, Vha55, Vha68-1, Vha68-2, VhaAC39-2, VhaAC45, VhaM9.7-b, VhaPPA1-1, viaf, vib,
vig, vig2, vih, Vinc, vir, vito, vkg, vkg-RA, vlc, vls, Vm32E, Vml, Vps13, Vps13D, Vps15, Vps2, Vps20, Vps20-RA, Vps28, Vps33B, Vps35, Vps36, Vps4, Vps45, Vps60,
Vrp1, Vrp1-RE, vsg, Vsp37A, Vsx1, Vsx2, Vta1, vtd, vtd-RA, Vti1b, vvl, wac, wake, wap, wapl, WASp, waw, wcy, wdb, Wdfy2, wdn, Wdr24, Wdr37, Wdr62, Wdr92,
wds, wech, Wee1, wek, wg, wgn, whd, wit, wkd, wmd, wnd, Wnk, Wnt5, woc, woc-RB, wol, wrd, wrm2, WRNexo, Wsck, wts, wuho, wun, wun2, Wwox,
X11L, xmas, Xrp1, yata, yellow-f2, yem, Yeti, Yif1, yki, Ykt6, YL-1, YME1L, yps, yrt, Ythdc1, yuri, ZAP3, Zdhhc8, zf30C, zfh2, Zfrp8, Zfrp8-RA, zip, Zip102B, Zip48C,
Zip89B, Zip99C, Ziz, Zmynd8, ZnT35C, ZnT41F, ZnT49B, ZnT63C, ZnT77C, ZnT86D, zpg, Zw, Zyx

Transcription factor: JIL-1 (JIL-1 kinase)
